Organism: Danio rerio
Source: Gene Ontology annotations
Aspect: biological process
Evidence codes: IMP mutant phenotype

Genes annotated directly (1):
- npas4l (neuronal PAS domain protein 4 like): acts upstream of or within, IMP PMID:17681136

GO term: negative regulation of cardioblast differentiation
Any process that stops, prevents, or reduces the frequency, rate or extent of cardioblast differentiation, the process in which a relatively unspecialized mesodermal cell acquires the specialized structural and/or functional features of a cardioblast. A cardioblast is a cardiac precursor cell. It is a cell that has been committed to a cardiac fate, but will undergo more cell division rather than terminally differentiating.
Identifier: GO:0051892
Synonyms: down regulation of cardioblast differentiation; down-regulation of cardioblast differentiation; downregulation of cardioblast differentiation
Parent terms: is a regulation of cardioblast differentiation; is a negative regulation of cardiocyte differentiation; is a negative regulation of stem cell differentiation
Regulates: negatively regulates cardioblast differentiation
